Organism: Caenorhabditis elegans
Source: Alliance of Genome Resources curated wild-type expression

Genes expressed here (1):
- egl-5 (Homeobox protein egl-5): (Nematoda Life Stage, immunohistochemistry) PMID:10049576

Structure: Y.a
post-embryonic cell of pedigree Y.a
Identifier: WBbt:0007572
Parent terms: is a post-embryonic cell
